Brain_Bray09_29genes
Homo sapiens, GeneSigDB

Table S2 Differentially expressed miRNAs in SHEP treated (low MYCN levels) versus SHEP untreated (high MYCN levels) in neuroblastoma *Reported by Schulte et al

Tissue: Brain
Study organism: Human
Platform: miRNA Array
Source paper: PMID 19924232, TableS21

Genes (25):
- MIR142 (microRNA 142)
- MIR18A (microRNA 18a)
- MIR25 (microRNA 25)
- MIR500A (microRNA 500a)
- MIR23B (microRNA 23b)
- MIR660 (microRNA 660)
- MIR140 (microRNA 140)
- MIR576 (microRNA 576)
- MIRLET7D (microRNA let-7d)
- MIR378A (microRNA 378a)
- MIR99B (microRNA 99b)
- MIR17 (microRNA 17)
- MIR501 (microRNA 501)
- MIR93 (microRNA 93)
- MIR143 (microRNA 143)
- MIR98 (microRNA 98)
- MIR335 (microRNA 335)
- MIR107 (microRNA 107)
- MIR28 (microRNA 28)
- MIR342 (microRNA 342)
- MIR615 (microRNA 615)
- MIR20A (microRNA 20a)
- MIR22 (microRNA 22)
- MIR19A (microRNA 19a)
- MIR135B (microRNA 135b)
